Organism: Canis lupus familiaris
Source: Gene Ontology annotations
Aspect: biological process
Evidence codes: IEA electronic annotation

Genes annotated directly (1):
- UOX (urate oxidase): involved in, IEA

Further genes annotated to more specific terms (120):
- A0A8I3MEA4
- A0A8I3MHN8
- A0A8I3MKR6
- A0A8I3ML02
- A0A8I3MN01
- A0A8I3MNX6
- A0A8I3N1E7
- A0A8I3N362
- A0A8I3N486
- A0A8I3N5H2
- A0A8I3N6A4
- A0A8I3NBV4
- A0A8I3NMM1
- A0A8I3NQC7
- A0A8I3NSX3
- A0A8I3P2H8
- A0A8I3P3Q2
- A0A8I3P4M1
- A0A8I3P6L0
- A0A8I3P771
- A0A8I3P8C1
- A0A8I3P8S6
- A0A8I3PH64
- A0A8I3PHH5
- A0A8I3PS87
- A0A8I3PT58
- A0A8I3PZE8
- A0A8I3Q7R7
- A0A8I3QBL2
- A0A8I3QPR4
- A0A8I3RTT0
- A0A8I3RUK5
- A0A8I3S0H7
- A0A8I3S562
- A0A8I3S9R2
- ABCD1 (ATP binding cassette subfamily D member 1)
- ACAT1 (acetyl-CoA acetyltransferase 1)
- ACOT7 (acyl-CoA thioesterase 7)
- ADA (adenosine deaminase)
- ADPGK (ADP dependent glucokinase)
- ALDOA (aldolase, fructose-bisphosphate A)
- ALDOB (aldolase, fructose-bisphosphate B)
- ALDOC (aldolase, fructose-bisphosphate C)
- BPGM (bisphosphoglycerate mutase)
- DNPH1 (2'-deoxynucleoside 5'-phosphate N-hydrolase 1)
- ENO1 (enolase 1)
- ENO2 (enolase 2)
- ENO3 (enolase 3)
- ENO4 (enolase 4)
- ENPP4 (ectonucleotide pyrophosphatase/phosphodiesterase 4)
- ENTPD1 (ectonucleoside triphosphate diphosphohydrolase 1)
- ENTPD4 (ectonucleoside triphosphate diphosphohydrolase 4)
- GAPDH (glyceraldehyde-3-phosphate dehydrogenase)
- GAPDHS (glyceraldehyde-3-phosphate dehydrogenase, spermatogenic)
- GCK (glucokinase)
- GDA (guanine deaminase)
- GPI (glucose-6-phosphate isomerase)
- HK1 (hexokinase 1)
- HK2 (hexokinase 2)
- HK3 (hexokinase 3)
- HKDC1 (hexokinase domain containing 1)
- HPRT1 (hypoxanthine phosphoribosyltransferase 1)
- LOC100683724 (glyceraldehyde-3-phosphate dehydrogenase-like)
- LOC100684571 (histidine triad nucleotide-binding protein 1-like)
- LOC100688969 (glyceraldehyde-3-phosphate dehydrogenase-like)
- LOC102151775 (glyceraldehyde-3-phosphate dehydrogenase-like)
- LOC102154094 (glyceraldehyde-3-phosphate dehydrogenase-like)
- LOC106558049 (glyceraldehyde-3-phosphate dehydrogenase-like)
- LOC106558132 (glyceraldehyde-3-phosphate dehydrogenase-like)
- LOC106559724 (cytosolic purine 5'-nucleotidase-like)
- LOC106560188 (glyceraldehyde-3-phosphate dehydrogenase-like)
- LOC119877479 (glyceraldehyde-3-phosphate dehydrogenase)
- LOC119879134 (diphosphoinositol polyphosphate phosphohydrolase 3-beta)
- LOC477441 (glyceraldehyde-3-phosphate dehydrogenase-like)
- LOC481849 (glyceraldehyde-3-phosphate dehydrogenase-like)
- MAPDA (N6-Methyl-AMP deaminase)
- MLYCD (malonyl-CoA decarboxylase)
- MMUT (methylmalonyl-CoA mutase)
- NME1 (non-metastatic cells 1, protein (NM23A) expressed in)
- NNMT (nicotinamide N-methyltransferase)
- NT5C (5', 3'-nucleotidase, cytosolic)
- NT5C1A (5'-nucleotidase, cytosolic IA)
- NT5C1B (5'-nucleotidase, cytosolic IB)
- NT5E (5'-nucleotidase ecto)
- NUDT1 (nudix hydrolase 1)
- NUDT12 (nudix hydrolase 12)
- NUDT15 (nudix hydrolase 15)
- NUDT17 (nudix hydrolase 17)
- NUDT18 (nudix hydrolase 18)
- NUDT19 (nudix hydrolase 19)
- NUDT3 (nudix hydrolase 3)
- NUDT4 (nudix hydrolase 4)
- NUDT7 (nudix hydrolase 7)
- NUDT8 (nudix hydrolase 8)
- PARP14 (poly(ADP-ribose) polymerase family member 14)
- PDE2A (phosphodiesterase 2A)
- PDE4A (phosphodiesterase 4A)
- PDE4B (phosphodiesterase 4B)
- PDE4C (phosphodiesterase 4C)
- PDE4D (phosphodiesterase 4D)
- PDE5A (phosphodiesterase 5A)
- PDE8A (phosphodiesterase 8A)
- PDE8B (phosphodiesterase 8B)
- PDE9A (phosphodiesterase 9A)
- PFKL (phosphofructokinase, liver type)
- PFKM (phosphofructokinase, muscle)
- PFKP (phosphofructokinase, platelet)
- PGAM1 (phosphoglycerate mutase 1)
- PGAM2 (phosphoglycerate mutase 2)
- PGK1 (phosphoglycerate kinase 1)
- PGK2 (phosphoglycerate kinase 2)
- PKLR (pyruvate kinase L/R)
- PKM (pyruvate kinase M1/2)
- PNP (purine nucleoside phosphorylase)
- SAMHD1 (SAM and HD domain containing deoxynucleoside triphosphate triphosphohydrolase 1)
- SARM1 (sterile alpha and TIR motif containing 1)
- TPI1 (triosephosphate isomerase 1)
- UCP2 (uncoupling protein 2)
- URAD (ureidoimidazoline (2-oxo-4-hydroxy-4-carboxy-5-) decarboxylase)
- XDH (xanthine dehydrogenase)

GO term: purine-containing compound catabolic process
The chemical reactions and pathways resulting in the breakdown of a purine-containing compound, i.e. any compound that contains purine or a formal derivative thereof.
Identifier: GO:0072523
Synonyms: purine and derivative catabolic process; purine-containing compound breakdown; purine-containing compound catabolism; purine-containing compound degradation
Parent terms: is a catabolic process; is a purine-containing compound metabolic process
Child terms with annotated genes: purine nucleobase catabolic process (4); purine nucleoside catabolic process (7); purine nucleotide catabolic process (107); coenzyme A catabolic process (3); urate catabolic process (2); fatty-acyl-CoA catabolic process (6); acetyl-CoA catabolic process (3); succinyl-CoA catabolic process (3); malonyl-CoA catabolic process (4)
